abnormal neuromere morphology
Mus musculus, Mouse Genome Informatics, Mammalian Phenotype annotations of single-gene genotypes

any structural anomaly of the segments of the developing neural tube

Identifier: MP:0003208
Parent terms: is a abnormal neural tube morphology
Child terms with annotated genes: abnormal rhombomere morphology (18)

Genes whose perturbation gives this phenotype (1):
- Rpl38 (ribosomal protein L38): Rpl38<Ts>/Rpl38<+>

Further genes annotated to more specific terms (18):
Gbx2, Mafb, Lmx1a, Hoxb1, Fbln1, En1, Ift172, Hoxa2, Whl, Hoxb2, Gli3, Zic2, Lmx1b, Hoxa1, Wnt1, Ldb1, Egr2, Cyp26a1
